# tail-anchored membrane protein insertion into ER membrane

Organism: Schizosaccharomyces pombe
Source: Gene Ontology annotations
Aspect: biological process
Evidence codes: IBA biological aspect of ancestor; IC inferred by curator; IEA electronic annotation

A process of protein insertion into the endoplasmic reticulum (ER) membrane in which a tail-anchored (TA) transmembrane protein is incorporated into an endoplasmic reticulum (ER) membrane. TA transmembrane protein, also named type II transmembrane proteins, contain a single C- terminal transmembrane region.

Genes annotated directly (5):
- get2 (GET complex subunit Get2): involved in, IC; IBA
- get4 (protein Get4): involved in, IC
- sgt2 (SGT2 family TPR repeat-containing protein): involved in, IC
- get1 (GET complex subunit Get1): involved in, IEA; IBA
- SPOM_SPBP4H10.12 (protein with a role in ER insertion of tail-anchored membrane proteins): involved in, IC

Genes annotated directly: involved in, IBA (5):
emc1 emc3 emc6 get3 oca3

Identifier: GO:0071816
Synonyms: protein insertion of tail-anchored membrane proteins into ER membrane; tail-anchored membrane protein insertion into endoplasmic reticulum membrane; type II transmembrane protein insertion into ER membrane
Parent terms: is a protein insertion into ER membrane
